cigarette
Homo sapiens, Harmonizome dataset GeneRIF Biological Term Annotations

Set type: biological term
Association: gene-biological term associations from literature-supported statements describing functions of genes
Measurement: association by literature curation

Genes (254):
PTPN22, RORA, TCF3, IFNA2, APEX1, CXCL8, CASP9, PRKACA, NFE2L2, NQO1, EP300, NAT1, CHRNA5, GGPS1, CYP2E1, MIR21, RELB, GSTP1, HTRA3, MERTK, RARB, ANKK1, OPRM1, MAP3K14, ICOSLG,
IKBKG, WT1, NEWENTRY, ARRB1, FLT1, IL17A, PLA2G4A, CYP1A2, TGFBR2, CCL5, OLR1, MIR101-1, TSLP, KRAS, MMP2, FST, MUC5AC, DNMT1, TPH1, AGER, SIRT1, SCARB1, CASP3, VCAM1, PROC,
HSPA5, FGFR1, RETNLB, SIRT6, FHIT, TLR3, CSMD1, CTNNB1, MIF, DRD2, MMP1, CCL2, NR1I3, CCN1, MTRR, CYP2A6, CTSG, ATP4A, CDKN2A, PTGES, MAPK3, JUN, GGT1, ITGB2, CXCL10,
GSK3B, H2AX, CKB, IL23A, CHRNA7, MUC1, SERPINA1, NFKBIE, APOE, STAT3, P4HA1, DDIT4, CHUK, CHRNA6, CEACAM5, ARRB2, IST1, TRPV1, GAD1, SLC6A4, NOS2, CCR5, CCR1, CYBA, HTR1A,
ADRB2, CCND1, MDM2, ERCC2, CDKN1A, TNFRSF1B, CHRM3, TP53, SLPI, IL12A, HTR2A, FMO3, CCL18, FLG, SFTPA1, IL13, CX3CR1, EDNRA, CAT, TAC1, FOSL1, ACE, IL2, IFNG, MMP28,
TGFB1, BACH1, PPARG, POMC, TIMP3, MIR146A, IL12B, EGR1, CDH1, AGTR1, MAPK8, CFTR, ELK1, ATM, RAPGEF3, HOTAIR, HSPA4, CCL11, COMT, EDNRB, FOXJ1, MMP9, RAC1, GATA4, CLU,
MAPK1, NOS3, KDR, HMOX1, MIR144, PRTN3, ALOX5AP, MAPK14, MUC4, TNF, TSPO, PON1, LOX, CYP1B1, TACR1, HTRA1, HNF1A, MTHFR, ENTPD1, NAT2, RAPGEF4, CXCR3, CRP, GLRX, AHR,
DRD4, MMP14, TRPV4, PANX1, EGFR, SLC6A3, PTGS1, PTGS2, MMP12, IL1B, GPX1, HP, ADRB1, AKT1, SERPINE1, TLR9, LTB4R2, IL6, ICAM1, CEBPB, GDF15, ITLN1, PARP1, VEGFC, PTPN1,
IKBKB, CYP2D6, CRYGD, GPC3, SOD1, HLA-DRB1, TLR7, DAPK1, ARMS2, JAK2, TLR4, DDIT3, MIR16-1, PAK1, IL17C, HEXB, RELA, LCMT2, BDNF, NFKB1, SMPD2, DICER1, TNIP1, ANXA6, CFH,
GSTT1, CYP2C8, PPARA, ADIPOR1, IRF7, SULT1A1, SSBP2, XRCC1, CYP2B6, IL15, MAPKAPK2, VEGFA, GSTO2, LAYN, GSTO1, GSTM1, HIF1A, BCL2L1, CYP1A1, CHI3L1, CDC42, BRAF, ELANE, PIK3CA, OGG1,
SOD2, PTPN11, SPP1, FGB
